Gtf2h1 (general transcription factor II H, polypeptide 1)
Mus musculus, TFLink, small- and large-scale evidence

Targets (1):
Keap1
